Organism: Homo sapiens
Source: miEAA, NPInter precursor

microRNAs (4):
hsa-mir-196a-2, hsa-mir-222, hsa-mir-32, hsa-mir-98

microRNA set: MARS
